# postsynaptic endosome membrane

Organism: Homo sapiens
Source: Gene Ontology annotations
Aspect: cellular component
Evidence codes: IEA electronic annotation

The lipid bilayer surrounding a postsynaptic endosome.

Genes annotated directly (2):
- MKLN1 (muskelin 1): is active in, IEA
- ANP32E (acidic nuclear phosphoprotein 32 family member E): is active in, IEA

Further genes annotated to more specific terms (7):
- ABHD17A (abhydrolase domain containing 17A, depalmitoylase)
- ABHD17B (abhydrolase domain containing 17B, depalmitoylase)
- AKAP5 (A-kinase anchoring protein 5)
- GRIPAP1 (GRIP1 associated protein 1)
- RAB11FIP3 (RAB11 family interacting protein 3)
- TFRC (transferrin receptor)
- ZDHHC2 (zDHHC palmitoyltransferase 2)

Identifier: GO:0098895
Parent terms: is a endosome membrane; part of postsynaptic endosome
Child terms with annotated genes: postsynaptic early endosome membrane (1); postsynaptic recycling endosome membrane (6); extrinsic component of postsynaptic endosome membrane (1)
